GO term: lymphocyte homeostasis
Species: Bos taurus
Database: Gene Ontology annotations
Description: The process of regulating the proliferation and elimination of lymphocytes such that the total number of lymphocytes within a whole or part of an organism is stable over time in the absence of an outside stimulus.
Identifier: GO:0002260
Parent terms: is a leukocyte homeostasis
Child terms with annotated genes: B cell homeostasis (5); T cell homeostasis (11)
Aspect: biological process
Evidence codes: IEA electronic annotation

Genes annotated directly (1):
- PACS1 (phosphofurin acidic cluster sorting protein 1): involved in, IEA

Further genes annotated to more specific terms (15):
ZC3H8, PPP2R1A, GPR15LG, RIPK3, DOCK10, FAS, NCKAP1L, PPP2CA, TNFAIP3, SIT1, FADD, TRAF3IP2, MEF2C, STAT5B, STAT5A
